GPI mannosyltransferase activity
Saccharomyces cerevisiae S288C, Gene Ontology annotations

Catalysis of the transfer of an alpha-D-mannosyl residue from dolichol-P-mannose to GlcN-acyl-PI bearing 0-3 mannoses during formation of the GPI precursor.

Identifier: GO:0004376
Synonyms: glycolipid mannosyl transferase activity
Parent terms: is a mannosyltransferase activity
Child terms with annotated genes: dol-P-Man:Man(1)GlcN-acyl-PI alpha-1,6-mannosyltransferase activity (1); dol-P-Man:GlcN-acyl-PI alpha-1,4-mannosyltransferase activity (1)
Aspect: molecular function
Evidence codes: IEA electronic annotation

Genes annotated directly (2):
- GPI14 (glycosylphosphatidylinositol-alpha 1,4 mannosyltransferase I): enables, IEA
- GPI18 (GPI-anchor transamidase GPI18): enables, IEA
